Organism: Mus musculus
Source: miEAA, NPInter mature

microRNAs (2):
- mmu-miR-101b-3p
- mmu-miR-493-3p

microRNA set: Pp2d1
